Organism: Mus musculus
Source: Mouse Genome Informatics, Mammalian Phenotype annotations of single-gene genotypes

Genes whose perturbation gives this phenotype (1):
- Lztr1 (leucine-zipper-like transcriptional regulator, 1): Lztr1<tm1a(EUCOMM)Wtsi>/Lztr1<+> PMID:30442762

Phenotype: short parietal bone
length reduction of the paired membranous bones located between the frontal and occipital bones that are large, curved and quadrilateral in outline, articulate with each other at the midline in the sagittal suture, and form most of the superior and lateral aspects of the cranium
Identifier: MP:0030280
Synonyms: decreased parietal bone length; reduced parietal bone length; short parietal bones
Parent terms: is a small parietal bone
